# long-chain fatty acid import into cell

Organism: Bos taurus
Source: Gene Ontology annotations
Aspect: biological process
Evidence codes: IBA biological aspect of ancestor; IEA electronic annotation; ISS sequence or structural similarity

The directed movement of a long-chain fatty acid from outside of a cell into a cell. This may occur via transport across the plasma membrane or via endocytosis. A long-chain fatty acid has an aliphatic tail containing 13 to 22 carbons.

Genes annotated directly (6):
- CD36 (CD36 molecule (CD36 blood group)): involved in, ISS; IBA
- LOC518526 (CD36 molecule (thrombospondin receptor)): involved in, IBA
- RPS6KB1 (ribosomal protein S6 kinase B1): involved in, IEA; ISS
- SLC27A1 (solute carrier family 27 member 1): involved in, IBA; IEA; ISS
- SLC27A2 (solute carrier family 27 member 2): involved in, IBA
- SPX (spexin hormone): involved in, ISS

Further genes annotated to more specific terms (1):
SLC2A1

Identifier: GO:0044539
Synonyms: long-chain fatty acid uptake
Parent terms: is a long-chain fatty acid transport; is a import into cell; is a lipid import into cell
Child terms with annotated genes: long-chain fatty acid import across plasma membrane (2)
